# Sleep Apnea, Obstructive

Organism: Homo sapiens
Source: Enrichr library PhenGenI Association 2021
Set type: genes mapped to variants associated with a trait
Resource: https://www.ncbi.nlm.nih.gov/gap/phegeni

Genes (35):
- HNRNPA1P46 (heterogeneous nuclear ribonucleoprotein A1 pseudogene 46)
- RPL7P28 (ribosomal protein L7 pseudogene 28)
- UBE3A (ubiquitin protein ligase E3A)
- CCDC162P (coiled-coil domain containing 162, pseudogene)
- ARRB1 (arrestin beta 1)
- LOC100506797
- ATP10A (ATPase phospholipid transporting 10A (putative))
- TDRD15 (tudor domain containing 15)
- LINC00939 (long independently transcribed non-coding RNA 939)
- LHX1 (LIM homeobox 1)
- RNA5SP87 (RNA, 5S ribosomal pseudogene 87)
- IZUMO1R (IZUMO1 receptor, JUNO)
- NBAS (NBAS subunit of NRZ tethering complex)
- PLCB1 (phospholipase C beta 1)
- SMCO2 (single-pass membrane protein with coiled-coil domains 2)
- LINC00260 (long independently transcribed non-coding RNA 260)
- RGS18 (regulator of G protein signaling 18)
- RPL35AP7 (ribosomal protein L35a pseudogene 7)
- LMX1A (LIM homeobox transcription factor 1 alpha)
- LAX1 (lymphocyte transmembrane adaptor 1)
- CDH4 (cadherin 4)
- NR3C1 (nuclear receptor subfamily 3 group C member 1)
- SLC35F3 (solute carrier family 35 member F3)
- NRG1 (neuregulin 1)
- RPS10P9 (ribosomal protein S10 pseudogene 9)
- LINC01619 (long independently transcribed non-coding RNA 1619)
- MIR4427 (microRNA 4427)
- TSPAN18 (tetraspanin 18)
- RPL11P1 (ribosomal protein L11 pseudogene 1)
- GPR83 (G protein-coupled receptor 83)
- HSPE1P16 (heat shock protein family E (Hsp10) member 1 pseudogene 16)
- TMEM132B (transmembrane protein 132B)
- LRATD1 (LRAT domain containing 1)
- C16orf82 (chromosome 16 open reading frame 82)
- MRM1 (mitochondrial rRNA methyltransferase 1)
